# regulation of calcium ion transport

Organism: Xenopus laevis
Source: Gene Ontology annotations
Aspect: biological process
Evidence codes: IEA electronic annotation

Any process that modulates the frequency, rate or extent of the directed movement of calcium ions into, out of or within a cell, or between cells, by means of some agent such as a transporter or pore.

Genes annotated directly (2):
- pln.S (phospholamban S homeolog): acts upstream of or within, IEA
- pln.L (phospholamban L homeolog): acts upstream of or within, IEA

Further genes annotated to more specific terms (13):
- aplnr.L (apelin receptor L homeolog)
- aplnr.S (apelin receptor S homeolog)
- fkbp1a.L (FKBP prolyl isomerase 1A L homeolog)
- fkbp1b.S (FKBP prolyl isomerase 1B S homeolog)
- fmr1.L (fragile X messenger ribonucleoprotein 1 L homeolog)
- fmr1.S (fragile X messenger ribonucleoprotein 1 S homeolog)
- kcnk16.L (potassium channel, two pore domain subfamily K, member 16 L homeolog)
- orai1.S (ORAI calcium release-activated calcium modulator 1 S homeolog)
- saraf.L (store-operated calcium entry-associated regulatory factor L homeolog)
- saraf.S (store-operated calcium entry-associated regulatory factor S homeolog)
- tmem38a.L (transmembrane protein 38A L homeolog)
- tmem38b.L (transmembrane protein 38B L homeolog)
- tmem38b.S (transmembrane protein 38B S homeolog)

Identifier: GO:0051924
Synonyms: regulation of calcium transport
Parent terms: is a regulation of metal ion transport
Regulates: regulates calcium ion transport
Child terms with annotated genes: negative regulation of calcium ion transport (3); positive regulation of calcium ion transport (3); regulation of calcium ion transmembrane transport (10); regulation of store-operated calcium entry (2)
